Organism: Xenopus laevis
Source: Gene Ontology annotations
Aspect: biological process
Evidence codes: ISS sequence or structural similarity

Genes annotated directly (2):
- spast.S (spastin S homeolog): acts upstream of or within, ISS
- chmp4b.L (charged multivesicular body protein 4B L homeolog): acts upstream of or within, ISS

Further genes annotated to more specific terms (2):
slc25a46.L slc25a46.S

GO term: membrane fission
A process that is carried out at the cellular level which results in the separation of a single continuous membrane into two membranes.
Identifier: GO:0090148
Synonyms: membrane scission
Parent terms: is a membrane organization
Child terms with annotated genes: mitochondrial membrane fission (2)
